Disease: Arsenic Poisoning, Inorganic
Species: Homo sapiens
Database: DisGeNET, all sources
UMLS: C0274861
Class: Injury or Poisoning

Score 0.3 or more (62):
AQP9, CD44, CRP, ERCC1, ERCC3, ERCC4, GOLGA4, CXCL2, CXCL3, HSPA1B, ID2, IL1A, IL1B, IL1RN, INPP5A, KCNJ2, KRT10, MT1A, MTHFR, GADD45B, NDUFB8, PNP, NR4A2, PDE4B, PFKFB3,
PTX3, RFX3, RGS1, ATXN7, CCL4, CCL20, SFPQ, SKIL, SOD2, SRP68, SSBP1, TRAPPC10, TNF, TNFAIP6, TP53, UBE2E1, PIAS1, USO1, IER3, USP13, CCRL2, CD83, MINPP1, AKAP9, ZNF267,
N4BP2L2, RUFY3, TNIK, TRA2A, SOX18, ZFAND6, ZNF331, PELI1, AS3MT, TAF1D, MIR145, CCL3L3
